Organism: Xenopus tropicalis
Source: Gene Ontology annotations
Aspect: biological process
Evidence codes: IEA electronic annotation

Genes annotated directly (2):
- iscu: acts upstream of or within, IEA
- nfs1 (NFS1 cysteine desulfurase): acts upstream of or within, IEA

GO term: [4Fe-4S] cluster assembly
The incorporation of four iron atoms and four sulfur atoms into an iron-sulfur cluster.
Identifier: GO:0044572
Synonyms: 4Fe-4S cluster assembly
Parent terms: is a iron-sulfur cluster assembly
